Gene list: cortical granule (GO:0060473)
Species: Caenorhabditis elegans
Database: WormEnrichr library GO Cellular Component AutoRIF
Set type: genes linked to the term through PubMed papers that mention both

Genes (14):
cav-1 cdk-1 cgh-1 dyn-1 emb-27 nop-1 par-3 pph-5 rab-5 rab-6.1 sep-1 spd-2 spe-9 syx-4
